Organism: Rattus norvegicus
Source: miEAA, GO Annotations indirect mature

microRNAs (11):
- rno-miR-132-3p
- rno-miR-139-5p
- rno-miR-144-3p
- rno-miR-21-3p
- rno-miR-21-5p
- rno-miR-212-3p
- rno-miR-216a-5p
- rno-miR-26a-5p
- rno-miR-26b-5p
- rno-miR-30a-5p
- rno-miR-351-5p

microRNA set: brain morphogenesis (GO:0048854)
